Organism: Danio rerio
Source: Gene Ontology annotations
Aspect: biological process
Evidence codes: IBA biological aspect of ancestor; IMP mutant phenotype

Genes annotated directly (2):
- porcn (porcupine O-acyltransferase): acts upstream of or within, IMP PMID:22357957 | involved in, IBA
- wls: involved in, IBA

GO term: Wnt protein secretion
The controlled release of a Wnt protein from a cell.
Identifier: GO:0061355
Parent terms: is a protein secretion; is a signal release
